HuBMAP ASCT+B Augmented with RNA-seq Coexpression
Organism: Homo sapiens
Source: Harmonizome
Anatomical structure and cell type biomarker annotations from the HuBMAP ASCT+B tables, augmented with RNA-seq coexpression data from ARCHS4

Brain_CT2_Splat 339: MEIS1, SLC6A5
Brain_CT2_Thex 447: KCNH8, ST8SIA6, TGFBR2
Fallopian tube_CT1_B cell: CD79A, CD79B, IGHD, IGHM, MS4A1
Liver_CT1_periportal hepatocyte: CFTR, CYP2A7, HAL
Brain_CT2_EMSN 426: MEIS1, TSHZ1
Large intestine_CT1_plasma cell: EPHA2, PERP, PTPRF, SDC1, TMEM54
Brain_CT2_Astro 53: COL5A3, GLI3
Brain_CT2_DLIT 141: NPNT, RORB
Brain_CT2_CA13 187: GABRQ, ITGA4
Brain_CT2_Splat 363: EBF2, ST8SIA6
Brain_CT2_CGE 291: EDNRA, NPR3
Small intestine_CT1_endocrine: CRYBA2
Brain_CT2_MGE 246: MAF, SST
Knee_CT2_Prefibrocartilage Chondrocyte: COL2A1, CTHRC1, PRG4
Brain_CT2_Splat 377: DIRAS3, LHX1, ZIC2
Brain_CT2_MGE 245: FBN2, NPY
Placenta_CT1_endometrial epithelial cell: EPCAM, FUT4, KRT18, KRT19
Knee_CT2_Reparative Chondrocyte: ACAN, CILP, LOX
Brain_CT2_Thex 450: ADAMTS12, CASQ2
Brain_CT2_Splat 382: RSPO3, SST, TCF7L2
Brain_CT2_Splat 336: ONECUT1, SACK1B
Brain_CT2_Splat 428: FREM2, STK32B
Brain_CT2_MGE 236: MYO5B, PRTG, TAC1
Brain_CT2_CGE 280: EGFR, LAMA3
Brain_CT2_URL 309: ABCA13
Brain_CT2_Splat 394: LHX9, NPNT
Brain_CT2_Midi 443: NPPC, VASH2
Brain_CT2_DLIT 151: ATP10A
Brain_CT2_CA13 186: NTS
Brain_CT2_MGE 252: EDNRA, TAC3
